Organism: Homo sapiens
Source: Gene Ontology annotations
Aspect: molecular function
Evidence codes: IDA direct assay

Genes annotated directly (1):
- UST: enables, IDA PMID:10187838

GO term: dermatan 2-sulfotransferase activity
Catalysis of the reaction: dermatan-[core protein] + 3'-phosphoadenylyl-sulfate = [dermatan-sulfate] containing 2-O-sulfo-alpha-L-iduronate + adenosine 3',5'-bisphosphate + H+.
Identifier: GO:0102142
Synonyms: [dermatan sulfate]-L-iduronyl 2-Osulfotransferase activity
Parent terms: is a dermatan sulfotransferase activity
